Transcription factor: YY2 (YY2 transcription factor)
Species: Homo sapiens
Database: ChEA3 tissue library, all tissues
Content: genes co-expressed with the factor in samples of this tissue

Co-expressed genes (300):
CHCT1, DMRT1, RNF212B, EVC2, CXorf58, GFRA3, NPC1L1, OR7E26P, GADL1, RP3-348I23.3, PABPC1P2, ANHX, YEATS4, SMC1B, SOHLH1, RPS3AP3, SH3RF1, TRIM13, GPHA2, SEC63, ZNF354A, CCNB3, ERAS, GCFC2, DDX4,
RPA2, ESCO2, GIP, CPSF2, TMX3, AP5M1, BLMH, PSMA2P3, RP11-176H8.3, POM121L4P, FOXF1, DAZL, ADAM21P1, PROSER2, KLHL2, CLLU1-AS1, PUDP, MATR3, WSB2, MAEL, UNC119B, MAP7D2, ZNF571, DNAJC2, RP11-486B10.4,
ZFAT, CYP4F32P, KCTD3, DONSON, SUGCT, SMARCE1P1, KATNA1, MEIKIN, CT45A6, FAM162B, DCAF4L2, FAM120C, BMS1P22, TDRD9, API5, NIF3L1, KRT17P4, IGBP1P3, DTL, DLX4, NUP188, RP3-354N19.3, CCDC117, DMRTB1, LARP1B,
BTG3, AF146191.1, TIMM8A, TFAM, CDCA5, RP11-374M1.10, INCA1, XPO5, MAP7D3, ACTG1P23, CCT3, LYSET, TDP1, NOP16, PIGA, SLC25A31, AC125634.1, FAM76B, SOHLH2, EIF4EP3, SYCP3, RP11-777F6.3, C2CD4A, WDR3, DDX31,
FBXO30, RP11-1036E20.7, IPO11, ZNF367, RTBDN, AC138035.3, ABCA11P, ANAPC7, SFXN4, ZNF30, AC013410.1, CT45A9, LINC00265-2P, RBBP7, PNLDC1, BARX1, AC007318.5, ABCE1, DPH2, GMFB, ZNF766, DKC1, BTF3L4P2, ORC1, C19orf84,
APPL2, ELOBP2, TOPAZ1, TEX30, NAA15, CCT4, NPM1P41, RACGAP1, MYH15, RPA4, RARRES2P4, RP11-492I2.1, ATL3, TAS2R20, TCP10L3, HENMT1, NCAPH, OR7E101P, SKA1, TMEM14B, AC092664.1, ARMC1, IDH3A, TP53TG3B, CHEK1,
NOLC1, SETD6, DMRTC2, AC133551.1, PPA1, NAA50, RBMXP2, MAGEB16, SUPT3H, AC005017.2, GOLGA4, CAPN7, RAD54B, BNIP1, MRPL30P1, RP11-113D6.10, ATP6V1C1, RPSAP67, POLA1, CCDC191, CDK7, TMEM38B, DAP3, RP11-134F2.8, PDCD2L,
NCBP2, PGAM1P10, AC004381.6, ATP11C, EXOSC3P1, EPB41L4B, TAF9, PHF13, CSE1L, RBMXP4, SPG7, UTP20, RARS1, SYNCRIP, AKAP11, RAD51AP2, CGGBP1, CAAP1, CTD-2517O10.5, TNPO1P3, RNFT1, RNPEP, MSL3B, CD44, ETFA,
SPATA22, SMC4, RP11-310H4.6, FAM161B, PSMA3, BCAP29, BP-2171C21.4, RP11-33A14.3, CSNK2A3, RBMXP1, OSGEPL1, FOXRED2, CCNO, ANKRD18DP, HROB, NPM1P9, ZCRB1, DEPDC7, WDR76, ZNF236, DDX39A, OSBP, HMGB1P21, PPP1CB, HSP90AB2P,
RP11-395M19.1, MCM10, RUVBL1, ZCWPW1, DNM1P34, RBL1, ZNF799, EEA1, CYSTM1, AP4B1, GTF3C3, PRMT3, SMS, TRPM1, ZPBP2, ABCB10, CTD-2583A14.11, GRPEL1, DHFRP1, CCT2, PRDX4, PHACTR1, DSCC1, EZHIP, LCLAT1,
MAJIN, ANKRD39, VN1R84P, PRDM4, GSTCD, RCHY1, MTND4P14, SCOCP1, BRCA2, RAB39A, BICD1, MAGEB1, ANP32E, LRIG2, LOXL4, SGCZ, AGA, DNAJC3, FGF18, SSR1, CCT6A, SLC25A5, RP11-763B22.7, ANKRD30BP3, RAB28,
RP4-675G8.3, MARCHF6, IER3IP1, BTF3L4, MTRR, SNX5, AL161905.1, IGLJ3, RP11-613C6.4, SLC35F2, ACOT4, LIM2, MAK16, COPS3, CSNK2A2, TMEM33, TSNAX, STPG1, CMTM8, TSFM, EIF3IP1, RPS20P21, PPARGC1B, RP11-407N17.3, TXLNG
